microRNA set: ADAM17
Species: Homo sapiens
Database: miEAA, miRTarBase mature

microRNAs (65):
hsa-miR-122-5p, hsa-miR-129-5p, hsa-miR-1297, hsa-miR-130a-5p, hsa-miR-1323, hsa-miR-145-5p, hsa-miR-149-5p, hsa-miR-152-3p, hsa-miR-181a-5p, hsa-miR-181b-5p, hsa-miR-181c-5p, hsa-miR-181d-5p, hsa-miR-218-5p, hsa-miR-23a-3p, hsa-miR-23b-3p, hsa-miR-23c, hsa-miR-24-3p, hsa-miR-26a-5p, hsa-miR-26b-5p, hsa-miR-302a-3p, hsa-miR-302b-3p, hsa-miR-302c-3p, hsa-miR-302d-3p, hsa-miR-302e, hsa-miR-3064-5p,
hsa-miR-338-3p, hsa-miR-3652, hsa-miR-3691-3p, hsa-miR-372-3p, hsa-miR-373-3p, hsa-miR-4262, hsa-miR-4284, hsa-miR-4430, hsa-miR-4465, hsa-miR-4505, hsa-miR-512-3p, hsa-miR-515-5p, hsa-miR-5195-3p, hsa-miR-519d-5p, hsa-miR-519e-5p, hsa-miR-520a-3p, hsa-miR-520b-3p, hsa-miR-520c-3p, hsa-miR-520d-3p, hsa-miR-520e-3p, hsa-miR-548ae-3p, hsa-miR-548ah-3p, hsa-miR-548aj-3p, hsa-miR-548am-3p, hsa-miR-548aq-3p,
hsa-miR-548j-3p, hsa-miR-548o-3p, hsa-miR-548x-3p, hsa-miR-5580-5p, hsa-miR-5695, hsa-miR-5697, hsa-miR-5787, hsa-miR-649, hsa-miR-6504-5p, hsa-miR-6722-5p, hsa-miR-6731-3p, hsa-miR-6819-3p, hsa-miR-6842-3p, hsa-miR-6877-3p, hsa-miR-6882-5p
